Organism: Arabidopsis thaliana
Source: Gene Ontology annotations
Aspect: molecular function
Evidence codes: IDA direct assay

Genes annotated directly (2):
- MSBP1: enables, IDA PMID:15608331
- BRI1 (Leucine-rich receptor-like protein kinase family protein): enables, IDA PMID:21666665

Further genes annotated to more specific terms (24):
AT1G42470 AT1G45015 AT1G77730 AT2G16005 AT2G26370 AT3G11780 AT3G44100 AT5G06480 AT5G23820 AT5G23830 AT5G23840 CYP72C1 ORP1A ORP1B ORP1C ORP1D ORP2A ORP2B ORP3B ORP3C ORP4A ORP4B ORP4C UNE18

GO term: steroid binding
Binding to a steroid, any of a large group of substances that have in common a ring system based on 1,2-cyclopentanoperhydrophenanthrene.
Identifier: GO:0005496
Parent terms: is a lipid binding
Child terms with annotated genes: sterol binding (23); brassinosteroid binding (1)
